cellular detoxification of nitrogen compound
Nakaseomyces glabratus CBS 138, Gene Ontology annotations

Any cellular process that reduces or removes the toxicity of nitrogenous compounds which are dangerous or toxic. This includes the aerobic conversion of toxic compounds to harmless substances.

Identifier: GO:0070458
Synonyms: cellular detoxification of nitrogenous compound
Parent terms: is a detoxification of nitrogen compound; is a cellular detoxification; part of cellular response to stress
Aspect: biological process
Evidence codes: IEA electronic annotation

Genes annotated directly (1):
- YHB1 (flavohemoglobin): acts upstream of or within, IEA
